# TG(22:2(13Z,16Z)/22:4(7Z,10Z,13Z,16Z)/18:4(6Z,9Z,12Z,15Z))

Organism: Homo sapiens
Source: Harmonizome dataset HMDB Metabolites of Enzymes
Set type: metabolite
Association: protein-metabolite associations by manual literature curation
Measurement: association by literature curation

Genes (34):
APOA1 APOA4 APOA5 APOB APOC3 APOE CD36 CEL CES1 CETP CPT1A CPT1B CPT2 DGAT1 DGAT2 LIPA LIPC LIPE LIPF LIPG LPL MGLL MOGAT1 MOGAT2 MOGAT3
MTTP P4HB PLB1 PNLIP PNLIPRP1 PNLIPRP2 PNPLA3 PNPLA4 SLC27A1

Link: http://www.hmdb.ca/metabolites/HMDB54555
